# RNA methyltransferase activity

Organism: Rattus norvegicus
Source: Gene Ontology annotations
Aspect: molecular function
Evidence codes: IBA biological aspect of ancestor; IEA electronic annotation; ISO sequence orthology; ISS sequence or structural similarity

Catalysis of the transfer of a methyl group from a donor to a nucleoside residue in an RNA molecule.

Genes annotated directly (8):
- Bcdin3d (BCDIN3 domain containing RNA methyltransferase): enables, ISS; IBA; IEA; ISO
- Henmt1 (HEN methyltransferase 1): enables, IEA; ISS; IBA; ISO
- Mepce (methylphosphate capping enzyme): enables, IBA; IEA; ISO
- Mettl3 (methyltransferase 3, N6-adenosine-methyltransferase complex catalytic subunit): enables, IEA; ISO
- Mettl4 (methyltransferase 4, N6-adenosine): enables, ISO
- Nsun4 (NOP2/Sun RNA methyltransferase 4): enables, IEA; ISO
- Spout1 (SPOUT domain containing methyltransferase 1): enables, ISO
- Tmt1a (thiol methyltransferase 1A): enables, ISO

Genes annotated directly: enables, IEA (13):
Nsun3 Cmtr1 Trmt2a Mrm3 Thumpd3 Nsun6 Nsun5 Cmtr2 Tarbp1 Nsun2 Thumpd2 Nop2 Mrm1

Further genes annotated to more specific terms (42):
Dimt1, Emg1, Trmt1l, Trmt10a, Alkbh8, Trmt11, Fbll1, Pcif1, Fbl, Lcmt2, Tfb1m, Mettl15, Hpd, Trmt10b, Tgs1, Trmt1, Trmo, Bud23, Tyw2, Trmt13, Trmt61a, Mettl16, Trmt44, Mrm2, Ftsj1,
Tfb2m, Tyw3, Rnmt, Mettl8, Ftsj3, Mettl5, Mettl6, Trmt9b, Trmt5, Zcchc4, Rrp8, Trmt10c, Mettl1, Alg9, Mettl2a, Mettl14, Trdmt1

Identifier: GO:0008173
Parent terms: is a methyltransferase activity; is a catalytic activity, acting on RNA
Child terms with annotated genes: methyltransferase cap1 activity (2); mRNA methyltransferase activity (12); tRNA methyltransferase activity (29); rRNA methyltransferase activity (22); RNA 2'-O-methyltransferase activity (8); RNA cap trimethylguanosine synthase activity (1); snRNA methyltransferase activity (3); methyltransferase cap2 activity (1); RNA 5'-gamma-phosphate methyltransferase activity (1)
